# USF1 (upstream transcription factor 1)

Organism: Homo sapiens
Source: ChEA3 tissue library, osteoblast
Content: genes co-expressed with the factor in samples of this tissue

Co-expressed genes (300):
IFI35, DRG2, IFIT1, OAS1, GPS1, MCAT, XAB2, PLSCR1, DHPS, PSMB8, HERC6, GPX1P1, HTRA2, USP18, UCK1, PIM2, IFIT3, PSMB9, RAB38, IRF7, TSEN34, GALK1, HEXIM2, DTNB, RSAD2,
ALDH16A1, VRK3, RIGI, PIH1D1, UBE2L6, TARBP2, MTG1, MRM3, DNPEP, SMPD2, NDUFV1, TUFM, PADI3, PRDX2, FSD1, CREB3L4, NOSIP, GPANK1, LCE1F, UROD, ART5, IFIT2, RPS6KA1, PHKG2, GSDMD,
CXCL5, ARRB2, IFI44, OR2B6, CHEK2, CDK5RAP1, MRPL10, PHB2, PSME1, PDLIM4, TMEM101, SCRN2, NUBP2, ETV4, NMRAL1, MRPL38, EIF4BP7, MRPS34, RP11-467L13.5, ISG15, OASL, MX1, CIAO3, STOX1, TNIP1,
COMMD4, SMPDL3B, NOL12, CMPK2, RPP25L, DHX30, AGBL5, EPSTI1, C1QL4, GRHPR, IMP3, GET3, MRPS18B, KCTD17, OAS2, MX2, OTUB1, ACY1, UBD, WDR54, FCMR, EXOSC2, IDH3B, DUS3L, CYC1,
MACROD1, AAMP, PEX16, TUSC2, STOML2, CUTA, FUZ, YDJC, SHMT1, ZNHIT2, MAF1, EIF3G, SP100, B3GNT3, TBCC, ERGIC3, FADD, TSFM, SNAP47, SNAP25, SPINT1, EMID1, GCK, MVB12A, NTPCR,
AIP, MRPL49, MTMR14, RHEBL1, THAP7, EBI3, TIMM29, RNF5, UQCRC1, CNP, LGALS1, MACROH2A1, WDR70, POC1A, CCL3L3, TACO1, CSTF1, CD82, RNASEH2A, CYP2S1, PLAAT4, TRUB2, WRAP53, ECSIT, NOP56,
GMPR2, HHEX, FKBPL, IFIH1, FMNL1, CUEDC2, NUDT5, POLR1C, RPA2, CRLF2, NPRL2, GTF3C5, AIF1L, DHRS13, CCL2, RNF25, SNRPB, FLAD1, WTAP, H1-10, PSME2, CXCL10, DYNC2I2, SCN4B, TECR,
TTC9C, APBB1, TSEN54, ETNK2, MYO5C, TMEM106C, CDC20, RPL18, HERC5, DDX60, OSER1, PSMB3, UBL7, MRPL17, MRPL2, RFC5, EXOSC5, COQ9, OAS3, CADM4, CAPG, PTOV1, BIRC5, CARHSP1, CCNB1,
PHB1, BUB3, VMA12, ABI3, SELENOO, MRPL28, VNN2, IFITM1, CDC25C, TRIM69, ECHS1, ISCA2, UBE2S, EXOSC7, CXCL1, PIN1, RPS11, LCE1B, TMSB10, SMYD4, GSTO1, CCL7, LAP3, ZNF581, COMMD5,
GFRA3, RPS6, KLHDC3, CASP4, CIDEA, SLC37A4, UCKL1, UBB, NAT14, RPS10, RUVBL2, SLC38A3, RPL7A, SAMHD1, SH3BP1, CDT1, COMMD1, LSM4, TM7SF2, BABAM1, TK1, TCEAL7, TOMM22, AURKB, VAMP5,
STK16, NDUFS3, BRMS1, SPRYD4, GLS2, UGT3A2, CKS1B, GPSM3, THOC6, KHDC1, IRF9, MRPL43, NCBP2AS2, TRAPPC2L, KCTD14, UBE2C, IL24, UNG, SIPA1, GATC, LRRC45, CHCHD2, ATP5MC2, SP110, ATPAF2,
SAP30BP, SLC25A5, NFKBIE, EIF3D, RASSF10, ILKAP, POLR2C, OTP, RUVBL1, FAHD2A, BATF3, DHX58, UQCRFS1P1, MAEA, H2BC12L, CYBA, CYFIP2, FAM241B, RNASEH2C, GRK6, B9D1, AURKA, TRAIP, RPL19, SUPT4H1
